Organism: Homo sapiens
Source: Harmonizome dataset HMDB Metabolites of Enzymes
Set type: metabolite
Association: protein-metabolite associations by manual literature curation
Measurement: association by literature curation

Genes (34):
APOA1, APOA4, APOA5, APOB, APOC3, APOE, CD36, CEL, CES1, CETP, CPT1A, CPT1B, CPT2, DGAT1, DGAT2, LIPA, LIPC, LIPE, LIPF, LIPG, LPL, MGLL, MOGAT1, MOGAT2, MOGAT3,
MTTP, P4HB, PLB1, PNLIP, PNLIPRP1, PNLIPRP2, PNPLA3, PNPLA4, SLC27A1

Set: TG(18:1(11Z)/20:3n6/20:3(5Z,8Z,11Z))
Link: http://www.hmdb.ca/metabolites/HMDB49453
